Organism: Homo sapiens
Source: Harmonizome dataset TISSUES Text-mining Tissue Protein Expression Evidence Scores
Set type: tissue
Association: protein-tissue associations from automated text-mining of biomedical literature
Measurement: association by text-mining

Genes (86):
- PALM3 (paralemmin 3)
- MPHOSPH9 (M-phase phosphoprotein 9)
- NGLY1 (N-glycanase 1)
- CAP1 (cyclase associated actin cytoskeleton regulatory protein 1)
- SIGIRR (single Ig and TIR domain containing)
- CXCL8 (C-X-C motif chemokine ligand 8)
- DYRK2 (dual specificity tyrosine phosphorylation regulated kinase 2)
- F2RL3 (F2R like thrombin or trypsin receptor 3)
- GRHL2 (grainyhead like transcription factor 2)
- KREMEN1 (kringle containing transmembrane protein 1)
- IL1B (interleukin 1 beta)
- AQP5 (aquaporin 5)
- MIR26B (microRNA 26b)
- ELF4 (E74 like ETS transcription factor 4)
- CCL2 (C-C motif chemokine ligand 2)
- UQCRFS1 (ubiquinol-cytochrome c reductase, Rieske iron-sulfur polypeptide 1)
- CDH1 (cadherin 1)
- DKK4 (dickkopf Wnt signaling pathway inhibitor 4)
- PRDX6 (peroxiredoxin 6)
- HPS1 (HPS1 biogenesis of lysosomal organelles complex 3 subunit 1)
- IL18R1 (interleukin 18 receptor 1)
- MCM4 (minichromosome maintenance complex component 4)
- P2RX7 (purinergic receptor P2X 7)
- FN1 (fibronectin 1)
- ZNF224 (zinc finger protein 224)
- NOS2 (nitric oxide synthase 2)
- NAPSA (napsin A aspartic peptidase)
- XCL1 (X-C motif chemokine ligand 1)
- RIGI (RNA sensor RIG-I)
- TNF (tumor necrosis factor)
- IL31 (interleukin 31)
- CAT (catalase)
- ICAM1 (intercellular adhesion molecule 1)
- OSMR (oncostatin M receptor)
- ACE2 (angiotensin converting enzyme 2)
- CCL5 (C-C motif chemokine ligand 5)
- MAVS (mitochondrial antiviral signaling protein)
- JUN (Jun proto-oncogene, AP-1 transcription factor subunit)
- SMAD2 (SMAD family member 2)
- ISG20 (interferon stimulated exonuclease gene 20)
- FLOT1 (flotillin 1)
- FOXM1 (forkhead box M1)
- CCL1 (C-C motif chemokine ligand 1)
- LAMP1 (lysosome associated membrane protein 1)
- EDN2 (endothelin 2)
- MAPKAPK2 (MAPK activated protein kinase 2)
- SFTPB (surfactant protein B)
- CYP1B1 (cytochrome P450 family 1 subfamily B member 1)
- P2RX4 (purinergic receptor P2X 4)
- KRT8 (keratin 8)
- DDX19B (DEAD-box helicase 19B)
- FRZB (frizzled related protein)
- NFKBIB (NFKB inhibitor beta)
- MAP2K4 (mitogen-activated protein kinase kinase 4)
- FGR (FGR proto-oncogene, Src family tyrosine kinase)
- SOCS1 (suppressor of cytokine signaling 1)
- REL (REL proto-oncogene, NF-kB subunit)
- IL22 (interleukin 22)
- SMAD3 (SMAD family member 3)
- IRAK1 (interleukin 1 receptor associated kinase 1)
- RIPK1 (receptor interacting serine/threonine kinase 1)
- IL32 (interleukin 32)
- TGFB1 (transforming growth factor beta 1)
- DEFB4A (defensin beta 4A)
- ECE1 (endothelin converting enzyme 1)
- HAS1 (hyaluronan synthase 1)
- CCL7 (C-C motif chemokine ligand 7)
- CCN2 (cellular communication network factor 2)
- ADIPOR2 (adiponectin receptor 2)
- SFRP1 (secreted frizzled related protein 1)
- CYP1A1 (cytochrome P450 family 1 subfamily A member 1)
- LUM (lumican)
- PTAFR (platelet activating factor receptor)
- MYD88 (MYD88 innate immune signal transduction adaptor)
- CAV3 (caveolin 3)
- EDNRA (endothelin receptor type A)
- TRPA1 (transient receptor potential cation channel subfamily A member 1)
- ADIPOR1 (adiponectin receptor 1)
- FOSL1 (FOS like 1, AP-1 transcription factor subunit)
- TNFRSF1A (TNF receptor superfamily member 1A)
- RNASEH2A (ribonuclease H2 subunit A)
- OSM (oncostatin M)
- ACO2 (aconitase 2)
- PTGS2 (prostaglandin-endoperoxide synthase 2)
- IL6 (interleukin 6)
- TP53 (tumor protein p53)

Set: alveolar epithelial cell line
